Organism: Homo sapiens
Source: Enrichr library Rare Diseases AutoRIF Gene Lists
Set type: genes associated with a disease
Resource: https://amp.pharm.mssm.edu/geneshot/

Genes (215):
MTOR, CTNS, CD40, GALC, LPL, IAPP, IGF2R, PHKA2, MIA, IARS1, TNF, GBE1, SLC2A2, PPARG, IDE, HNF1B, CASP3, CD44, FGF21, ATG5, SLC17A3, C2, TOX, CGA, SLC16A4,
EMB, SLC37A3, COL6A2, CXCL2, GBA1, M6PR, NCOA2, IGF2, PFKP, IRS1, LAMP2, PGC, STAT3, CXCR4, SHBG, SFN, MADD, MTM1, GAPDH, APOE, LDHC, CEACAM5, CSK, HAS2, AIF1,
RHO, SMPD1, VWF, ELANE, PTK2, GYS1, HBD, CDA, GNAS, ATP2A1, SRI, G6PC1, LOX, REN, GAA, PRKAG2, CAPN3, APOD, GLA, SRC, G6PC3, HK2, BBS1, PKD1, VHL,
MPI, LATS1, LAT, ACADL, C3, SLC3A1, AGT, VIP, FOXP3, MAL, C4B, RNF31, CD4, PKHD1, GYS2, EPM2A, AGL, COL1A2, GALNS, ADRB2, GALE, ABO, C6, LARS1, EPO,
GAN, IGF1, PDK1, GCG, ABCA1, BAX, ATG12, PFKM, PTGS2, IL2, C5, G6PD, CYBB, IDUA, CFTR, HPRT1, SLC37A2, MPL, SCGB3A2, ACE, GCK, LIF, MFRP, FNDC5, INS,
NMI, MEN1, GPT, RARA, SLC37A4, SCD, HGF, MYC, POLE, RPE, ANG, SLC25A13, G6PC2, SLC37A1, CIC, CCN2, PHKA1, KIT, MARCO, AMPD1, CA2, RET, UMOD, ATG7, MSN,
HBA1, MYD88, SLC2A1, NHLRC1, POLL, MIP, FGG, LEPR, TERT, UCP2, CTRL, DBP, GSK3B, ADIPOQ, CPT2, HIF1A, MARS1, AIP, PGM1, UGT1A1, CSF3R, AKT1, AFP, TG, PYGM,
IL33R, SLC2A4, TGFB1, BPI, HCCS, MLXIPL, BECN1, PIK3CA, STAM, DMD, APOB, SIRT1, RBCK1, CEL, APP, HP, TCF7L2, ULK1, PKD2, ACADM, PGD, TTR, NR1H3, CTNNB1, ACTN3,
SPX, RELA, IGFBP3, SHMT2, ABCC8, FRY, IL6ST, HAX1, MAK, HNF1A, DHFR, PIP, PERP, APOC2, FEV

Set: Glycogen storage disease type 6
